Organism: Homo sapiens
Source: ChEA3, Enrichr query co-occurrence library
Content: the 300 genes that most often appear with the factor in gene lists submitted for enrichment analysis

Co-occurring genes (298):
AURKB, PLK1, BIRC5, CCNA2, NUSAP1, TOP2A, CDCA3, CDC20, UBE2C, CCNB1, TK1, RRM2, CCNB2, KIF20A, KIF11, LRIG1, MKI67, CENPF, TPX2, CDCA8, PRC1, CDK1, PBK, ASF1B, H2AX,
CDKN3, KIF2C, TACC3, PIMREG, KIF22, DLGAP5, AURKA, HMGB2, BUB1B, NUF2, ASPM, MELK, HMMR, UHRF1, FOXM1, CENPE, SPC25, CENPA, NDC80, RACGAP1, CDCA5, CKAP2L, NEK2, CDC25C, NCAPG,
SPC24, CENPM, MCM5, TROAP, LMNB1, SPAG5, FANCA, KIF4A, BHLHE40, KIFC1, CCNF, KIF23, BUB1, ANLN, CEP55, NCAPH, MYBL2, ESPL1, TTK, ECT2, GTSE1, SGO1, RAD51AP1, IQGAP3, CKAP2,
TCF19, MCM7, CKS2, RAD54L, CDCA2, SHCBP1, CDT1, DTL, MAD2L1, STMN1, GINS2, PSRC1, ESCO2, EXO1, KIF15, OIP5, UBE2T, NCAPD2, MCM3, RAD51, KIF18B, MCM6, TRIP13, SACK1D, E2F8,
CDC45, KNL1, SKA1, KNTC1, FBXO5, PKMYT1, MCM10, E2F2, PIF1, TYMS, PRR11, FEN1, PLK4, CKS1B, CENPN, CDC6, KIF20B, CHTF18, NEIL3, FIGNL1, DEPDC1B, DEPDC1, MIS18BP1, CLSPN, KIF14,
INCENP, CHAF1B, E2F1, CENPI, EGR1, CCNE2, CHAF1A, CENPH, NCOA3, HELLS, CDCA7, BLM, STIL, CDKN2C, KNSTRN, FOS, CENPK, ARHGAP11A, FANCI, SKA3, EZH2, KPNA2, RRM1, RMI2, GMNN,
SAPCD2, SMC2, TRAIP, PTTG1, RFC4, BRCA1, NCAPG2, CDC25B, PHF19, PRIM1, EME1, DHFR, SMC4, CHEK1, HJURP, TIMELESS, CIT, KIF18A, ERCC6L, E2F7, GINS1, MCM4, FANCD2, HOOK2, GDF15,
PHGDH, CENPW, ATAD2, ARHGEF39, TUBB2A, DNMT1, CHEK2, SPDL1, DDR2, UBE2S, SOAT2, PSMC3IP, RECQL4, POLR1B, CDKN1A, CDC7, PDLIM7, HASPIN, CDKN2D, CDC25A, DNPEP, HMGN2, H2AZ1, POLE, TUBA1B,
PCNA, NT5DC2, SMIM29, CENPU, CCNE1, SGO2, TMPO, LGALS1, LRR1, POC1A, POLR1G, POLD1, POLE2, ZWILCH, PTP4A3, DDIT4, TUBB4B, WDHD1, DUT, MASTL, ID1, TINAGL1, CEBPB, TICRR, MYC,
DBF4, H1-10, RFC5, SLC25A15, PARPBP, ID3, GPSM2, POLA2, DSN1, SDF2L1, NRM, DSCC1, MYBL1, VSIG2, DCTPP1, JUNB, TRIM59, FADS1, MRPL36, TRIB1, GADD45B, NASP, ANKLE1, EGR2, LFNG,
POLK, LITAF, FAM111A, CSTB, PCLAF, GC, LONP1, UNG, SOX4, MT2A, DTYMK, S100A11, BARD1, NFIL3, JUN, LMNA, BTG2, MTHFD2, MNS1, CCL2, ID2, BRCA2, LMNB2, PPP1R15A, TUBA1C,
S100A10, IMPA2, WDR62, ATF3, TNC, CCND1, IER3, RFC3, HMGB3, PGF, PRELID1, PLAU, ITM2C, CENPP, DUSP12, IRF1, CDCA4, BCL3, PPP1R14B, MND1, SLC25A21, FABP5P1, NEURL1B

Transcription factor: MXD3 (MAX dimerization protein 3)
